Gene set: GOBP_REGULATION_OF_RNA_SPLICING
Species: Homo sapiens
Database: MSigDB 2026.2.Hs, GO biological process
Description: regulation of RNA splicing
Exact source: GO:0043484

Members (191):
AFF2, RBM4, CLNS1A, CELF6, C1QBP, MAGOH, MBNL1, TRRAP, TAF5L, SNRPF, SRSF8, HNRNPF, H1-2, LARP7, SNRPD1, RBM11, FMR1, HNRNPH2, CLK1, TADA1, PTBP2, FUS, DDX17, RBM15B, TIA1,
RBFOX1, NOVA2, METTL4, JMJD6, THUMPD2, SAP18, SRSF3, HABP4, SNRNP70, HNRNPL, MBNL2, GRSF1, CELF1, TAF6L, BANP, DYRK1A, RBM39, ATXN7, ZPR1, NCBP1, SNRPD3, CCAR2, PRX, FAM50A, ARB2A,
CDK11B, SNW1, RBMX, RBM15, RBM22, PTBP3, KHDRBS1, ESRP1, HNRNPA1, CELF2, SNRNP200, FASTK, NUP98, RPS13, TIAL1, SRSF6, RNPS1, CDK11A, DAZAP1, SAP30BP, ENY2, SUPT3H, SNRPB, REST, SRSF10,
ACIN1, KAT2B, NSRP1, RBM25, WTAP, CELF4, RBPMS, ARGLU1, RRP1B, CLK2, H1-3, EFTUD2, DDX5, YTHDC1, AHNAK, TADA2B, PRPF8, SLC38A2, SRSF1, ATXN7L3, RBM20, SRSF4, PRMT5, SRRM1, USP22,
AHNAK2, CCNL2, SRRM4, SNRPE, METTL16, SGF29, RBM5, PIK3R1, HNRNPK, TAF9, ESRP2, HNRNPH1, PCBP4, ZNF326, SNRPD2, RBM47, RPS6KB1, RBMY1A1, RBPMS2, KHDRBS3, KAT2A, SRSF7, POLR2A, CWC22, RBM14,
SRSF5, WDR77, SUPT20H, TAF10, RBFOX3, ZC3H10, RPS26, KHDRBS2, STH, SNRPG, HNRNPU, CCNL1, CELF3, THRAP3, SRSF12, RBM24, BRDT, CELF5, TRA2B, SRSF9, ANGEL2, TMBIM6, SRPK1, FAM120A2P, SF3B5,
RBM12, ZNF638, SMU1, HOXB-AS3, U2AF2, RBM7, SFSWAP, FAM120A, RBM12B, CLK3, AKAP17A, HNRNPH3, SON, RBM4B, SUPT7L, ZBTB7A, SETX, AAR2, SRSF2, RBFOX2, RBM38, HNRNPLL, RBM23, ILDR2, SRPK2,
RBM8A, MYOD1, QKI, ILDR1, PUF60, MBNL3, PTBP1, CLK4, PQBP1, SF3B3, PRDX6, TAF12, ERN1, NOVA1, HSPA1A, TADA3
